YKT6
Homo sapiens, miEAA, miRTarBase mature

microRNAs (41):
hsa-miR-4646-5p, hsa-miR-342-5p, hsa-miR-3142, hsa-miR-608, hsa-miR-6737-5p, hsa-miR-34b-5p, hsa-miR-6716-5p, hsa-miR-6865-5p, hsa-miR-1245b-5p, hsa-miR-7114-3p, hsa-miR-204-3p, hsa-miR-132-3p, hsa-miR-6819-5p, hsa-miR-1295b-3p, hsa-miR-3937, hsa-miR-4651, hsa-miR-6500-3p, hsa-miR-30d-5p, hsa-miR-122-5p, hsa-miR-1296-5p, hsa-miR-4664-5p, hsa-miR-6802-5p, hsa-miR-3942-3p, hsa-miR-449c-5p, hsa-miR-708-5p,
hsa-miR-5589-5p, hsa-miR-6812-5p, hsa-miR-124-3p, hsa-miR-3714, hsa-miR-5100, hsa-miR-92a-2-5p, hsa-miR-6815-5p, hsa-miR-6742-5p, hsa-miR-1180-5p, hsa-miR-561-5p, hsa-miR-2682-5p, hsa-miR-4731-5p, hsa-miR-1245b-3p, hsa-miR-153-3p, hsa-miR-6747-5p, hsa-miR-3922-5p
